decreased collagen level
Rattus norvegicus, Rat Genome Database, Mammalian Phenotype annotations

decreased level of the main structural protein of the various connective tissues in animals

Identifier: MP:0020254
Parent terms: is a decreased protein level; is a abnormal collagen level

Genes whose perturbation gives this phenotype (1):
- Cd40 (CD40 molecule): PMID:27692815
